Organism: Caenorhabditis elegans
Source: WormBase anatomy annotations

Genes expressed here (3):
- hcp-3 (Histone H3-like centromeric protein hcp-3): uncertain, WBPaper00005281
- elt-6 (Transcription factor elt-6): WBPaper00004833
- egl-18 (Putative transcription factor egl-18): WBPaper00004833 | enriched, WBPaper00061340

Genes expressed here: enriched, WBPaper00061340 (298):
pop-1 R04A9.7 unc-2 C32B5.18 smu-2 zfp-3 madf-5 F52G3.1 ajm-1 syd-9 sdz-9 ceh-8 ccep-135 fmi-1 sdz-10 agr-1 ral-1 F52B5.7 ZC21.10 kola-3 cdh-3 che-2 ZK512.1 str-81 dyf-2
C03B8.3 arl-13 gasr-8 F08D12.4 F19G12.3 ZK783.7 ZC373.5 plr-1 ethe-1 cfi-1 bbs-9 bbs-4 col-50 cutl-29 ubq-1 htz-1 spp-22 gogo-1 C28G1.2 igcm-1 E01G4.5 nphp-4 M01D1.12 pac-1 his-24
T01B10.5 T24F1.7 F21D9.11 lgc-20 rsa-2 dyf-17 skr-20 fbxb-70 crim-1 talp-3 Y22D7AL.4 fbxb-50 C04A11.2 adah-1 tctn-1 siah-1 efn-4 C02B10.3 snpn-1 daf-42 C01G10.5 mks-6 T05B11.7 cdap-2 magu-2
lelo-3 ZK930.6 C27A2.8 lin-42 rpi-2 rab-10 dyf-11 fbxb-45 F48E3.9 tmem-107 K07C11.10 ifta-2 sox-2 C42D4.18 cle-1 cdk-1 ceh-43 ZK287.1 F58D2.2 bbs-5 ugt-50 mab-20 fkh-8 C48D1.1 mks-1
col-150 sysm-1 ptp-1 ins-2 ced-11 mapk-15 T02C1.2 met-1 ife-1 fbxb-115 H40L08.2 ift-20 C37C3.17 lin-15A lron-3 rbbp-5 C17E4.19 hil-7 arl-6 clc-6 kmo-2 sea-2 hmg-1.2 C17E4.1 T02G5.3
fbxb-107 M01A8.1 fbxb-42 coel-1 C24H12.2 anoh-2 C02B10.4 aat-3 lin-5 F59B10.2 sld-5 bbs-8 lem-3 C48B4.3 W04A8.3 T09B4.5 uig-1 M01H9.5 tag-342 dyf-3 Y58A7A.5 Y75B8A.18 btb-10 pold-2 mksr-2
C43H6.6 fbxb-63 wrm-1 aak-2 Y58A7A.4 T27F7.12 mis-12 Y105C5B.19 Y66A7A.9 bbs-2 nlg-1 daf-10 wdr-60 unc-84 tmem-138 B0432.9 D1081.6 clec-266 fbxb-105 brd-1 R07E5.17 ndrr-2 dyf-1 F40F4.7 cav-1
F48E3.6 egl-1 pmp-3 K04F10.2 rab-28 knl-2 osm-12 unc-83 riok-1 fbxb-111 ark-1 enee-1 mrp-6 srh-172 fbxb-44 ift-81 asp-4 arrd-4 daf-19 skr-19 Y50C1A.2 C43D7.8 grsp-2 che-13 hmg-1.1
mec-6 F31B12.4 nphp-1 hbl-1 srr-2 osm-5 Y11D7A.3 deg-1 igcm-4 jbts-14 M110.9 Y17D7C.6 srh-171 atic-1 skr-21 srh-173 F58D2.3 fbxb-100 C33A12.4 ZC443.2 Y116F11A.6 Y57G11B.6 ins-3 T28B8.1 ilys-4
R11G1.2 srbc-33 ast-1 fbxb-69 maph-9 kbp-2 ccep-290 Y17G9B.11 M01G12.7 dyf-7 C33A12.3 F11G11.4 dylt-2 tmem-218 cdh-12 osm-6 hlh-3 exc-9 C03C10.2 rig-5 tmem-17 dyf-5 W01C8.5 T22C1.6 tmem-189
hil-2 ift-139 mnk-1 ham-1 F19G12.11 ceh-48 Y17D7B.10 Y50D7A.10 cank-26 ceh-13 crb-1 rsa-1 adt-1 tmem-231 bbs-1 fbxb-43 lin-17 mks-3 famh-161 col-72 egl-46 flwr-1 Y54F10BM.9 R01H2.8 E01A2.8
Y64G10A.7 hil-3 C09D4.1 ccb-2 swsn-9 hmg-11 ifta-1 xbx-1 lipl-7 ref-2 ver-3 C27A7.5 egl-43 dyf-13 tbcb-1 del-2 tbb-4 fbxa-137 fbxb-75 T23C6.4 C01G5.25 K02B12.2 cnt-2

Structure: ABalappppaa
embryonic cell
Identifier: WBbt:0006522
Parent terms: is a embryonic cell
